# Thalassemia Minor

Organism: Homo sapiens
Source: DisGeNET, all sources
Class: Disease or Syndrome

Score 0.3 or more (12):
HBA2 CAD DHODH EPO HBB LCN2 TFR2 TFRC UMPS CACNA1H HAMP HBB-LCR

Score below 0.1, mostly text-mined (6):
HBA1, CRP, HFE, SERPINE1, CD177, RN7SL263P

UMLS: C0085578
